Compound: Kinome_2157
Species: Homo sapiens
Database: DSigDB
Evidence: kinase inhibitor profiling, Roche panel

Targets (1):
- PKN2 (protein kinase N2): Ki 6.30957 nM
